Phenotype: spermatogenesis to oogenesis switch defective
Species: Caenorhabditis elegans
Database: WormBase phenotype annotations
Description: Hermaphrodites continue to produce sperm past the time at which the transition to oogenesis normally occurs. Thus, germ cells that would normally become oocytes are transformed into sperm instead.
Identifier: WBPhenotype:0001694
Parent terms: is a masculinized

Genes whose perturbation gives this phenotype (12):
- cap-2 (F-actin-capping protein subunit beta): (allele) WBPaper00001883
- cpb-3 (Cytoplasmic polyadenylation element-binding protein 3): (allele) WBPaper00027619
- cyn-4 (Peptidyl-prolyl cis-trans isomerase 4): (allele) WBPaper00001883
- dss-1 (putative 26S proteasome complex subunit dss-1): (allele) WBPaper00031869
- ego-1 (RNA-directed RNA polymerase): (allele) WBPaper00004137
- gld-1 (Female germline-specific tumor suppressor gld-1): (allele) WBPaper00002113
- mog-2 (putative U2 small nuclear ribonucleoprotein A'): (allele) WBPaper00001883
- mog-3 (Pre-mRNA-splicing factor CWC25 homolog): (allele) WBPaper00001883
- mog-4 (putative pre-mRNA-splicing factor ATP-dependent RNA helicase mog-4): (allele) WBPaper00001883
- mog-5 (putative pre-mRNA-splicing factor ATP-dependent RNA helicase mog-5): (allele) WBPaper00001883
- nos-2 (Nanos-type domain-containing protein): (RNAi) WBPaper00003692
- nos-3 (Nanos-type domain-containing protein): (allele) WBPaper00003692
